# diacylglycerol metabolic process

Organism: Homo sapiens
Source: Gene Ontology annotations
Aspect: biological process
Evidence codes: IBA biological aspect of ancestor; IC inferred by curator; IDA direct assay; IEA electronic annotation; ISS sequence or structural similarity

The chemical reactions and pathways involving diacylglycerol, a glyceride in which any two of the R groups (positions not specified) are acyl groups while the remaining R group can be either H or an alkyl group.

Genes annotated directly (13):
- DGKI (diacylglycerol kinase iota): involved in, IBA
- DGKK (diacylglycerol kinase kappa): involved in, IDA PMID:16210324; IBA; IEA
- DGKD (diacylglycerol kinase delta): acts upstream of or within, IC PMID:12200442 | involved in, IDA PMID:12200442; IDA PMID:17880279; IDA PMID:23949095; IBA; 1 more
- DGKH (diacylglycerol kinase eta): involved in, IDA (part of positive regulation of 1-phosphatidyl-1D-myo-inositol 4,5-bisphosphate biosynthetic process) PMID:25887399; ISS; IBA; IEA
- DGKA (diacylglycerol kinase alpha): involved in, IDA PMID:15544348; IDA PMID:2175712; IDA (has input 1,2-diacyl-sn-glycerol; has output 1,2-diacyl-sn-glycerol 3-phosphate) PMID:22627129; IBA; 1 more
- DGAT1 (diacylglycerol O-acyltransferase 1): involved in, IDA PMID:32433610; IDA PMID:32433611; ISS; IEA
- DGKB (diacylglycerol kinase beta): involved in, ISS; IBA
- PGS1 (phosphatidylglycerophosphate synthase 1): involved in, ISS
- DGKG (diacylglycerol kinase gamma): involved in, IDA PMID:8034597; IBA; IEA
- DGKE (diacylglycerol kinase epsilon): involved in, IDA PMID:15544348; IDA PMID:19744926; IDA PMID:22108654
- DGKZ (diacylglycerol kinase zeta): involved in, IDA PMID:15544348; IDA PMID:19744926; IDA (has input 1,2-diacyl-sn-glycerol; has output 1,2-diacyl-sn-glycerol 3-phosphate) PMID:22627129; IBA
- DGKQ (diacylglycerol kinase theta): involved in, IDA (has input 1,2-diacyl-sn-glycerol) PMID:11309392; IDA (has input 1,2-diacyl-sn-glycerol; has output 1,2-diacyl-sn-glycerol 3-phosphate) PMID:22627129; IDA PMID:23949095; IDA PMID:9099683
- DGAT2 (diacylglycerol O-acyltransferase 2): involved in, IDA PMID:11481335; IBA; IEA

Further genes annotated to more specific terms (12):
- AADAC (arylacetamide deacetylase)
- APOA2 (apolipoprotein A2)
- DAGLA (diacylglycerol lipase alpha)
- DAGLB (diacylglycerol lipase beta)
- GPAM (glycerol-3-phosphate acyltransferase, mitochondrial)
- LIPE (lipase E, hormone sensitive type)
- MOGAT1 (monoacylglycerol O-acyltransferase 1)
- MOGAT2 (monoacylglycerol O-acyltransferase 2)
- PLA2G15 (phospholipase A2 group XV)
- PLB1 (phospholipase B1)
- PLCE1 (phospholipase C epsilon 1)
- PNPLA2 (patatin like domain 2, triacylglycerol lipase)

Identifier: GO:0046339
Synonyms: diacylglycerol metabolism; diglyceride metabolism
Parent terms: is a acylglycerol metabolic process
Child terms with annotated genes: diacylglycerol biosynthetic process (7); diacylglycerol catabolic process (7)
